Organism: Rattus norvegicus
Source: Rat Genome Database disease ontology annotations
Evidence codes: ISO sequence orthology

Genes annotated directly (1):
- Cfi: ISO from CTD; ISO from ClinVar PMID:15917334 | susceptibility, ISO from OMIM

Disease: complement factor I deficiency
A complement deficiency that is characterized by recurrent pyogenic bacterial infections that is the result of complement component 3 deficiency.
Identifier: DOID:0050419
Synonyms: C3G2; C3 glomerulopathy 2; C3 inactivator deficiency; CFID; complement component 3 inactivator deficiency
Parent terms: is a complement deficiency
